Oryza sativa Japonica Group: curated Gene Ontology annotations (part 2 of 13)
Source: UniProt-GOA
Evidence codes: EXP inferred from experiment; IC inferred by curator; IDA direct assay; IEP expression pattern; IGC genomic context; IGI genetic interaction; IMP mutant phenotype; IPI physical interaction; ISO sequence orthology; ISS sequence or structural similarity; NAS non-traceable author statement; RCA reviewed computational analysis; TAS traceable author statement

defense response to fungus (biological process, GO:0050832)
- CPK18 (Calcium-dependent protein kinase 18): involved in, IDA PMID:25035404
- RAR1: involved in, IMP PMID:18257679; involved in, IMP PMID:18156216
- BSK1-2 (Serine/threonine-protein kinase BSK1-2): involved in, IMP PMID:28680425
- LOC_Os03g01830: involved in, IDA PMID:18441339
- XIP (Xylanase inhibitor protein XIP): involved in, IDA PMID:18511458; involved in, IDA PMID:17379695
- AOC: involved in, IMP PMID:19729221; involved in, IMP PMID:23347338
- MPK5: involved in, IMP PMID:12615946
- Cht12: involved in, IDA PMID:12885168
- CIN2: involved in, IMP PMID:24118770
- Cht2 (Chitinase 2): involved in, IDA PMID:18323646
- Chib3H-h (Xylanase inhibitor protein 2): involved in, IDA PMID:15895691
- CPK12 (Calcium-dependent protein kinase 12): involved in, IMP PMID:21883553
- SGT1: involved in, IMP PMID:18257679
- RACK1A (Small ribosomal subunit protein RACK1z): involved in, IMP PMID:18723578
- RIXI (Xylanase inhibitor protein 1): involved in, IDA PMID:15794761
- CLP (Chitinase CLP): involved in, IDA PMID:23331415
- EIL1A (Protein ETHYLENE-INSENSITIVE 3-like 1a): involved in, IMP PMID:27701783
- Cht1 (Chitinase 1): involved in, IEP PMID:8605293
- Cht3: involved in, IDA PMID:18211919
- NPR1: involved in, IMP PMID:20924648
- WRKY71 (WRKY transcription factor WRKY71): involved in, IDA PMID:19772648
- PI21 (Protein PYRICULARIA ORYZAE RESISTANCE 21): involved in, IEP PMID:26001124

defense response to insect (biological process, GO:0002213)
- COI1A (Coronatine-insensitive protein homolog 1a): involved in, IMP PMID:22558386

defense response to virus (biological process, GO:0051607)
- RING454: acts upstream of or within positive effect, IMP PMID:40074903
- eIF4E (Eukaryotic translation initiation factor 4E-1): involved in, ISS
- JAMYB: involved in, IMP PMID:32504578
- NINJA3 (Ninja-family protein 3): acts upstream of or within negative effect, IMP PMID:40074903
- AGO18: involved in, IMP PMID:32504578

detection of brassinosteroid stimulus (biological process, GO:0009729)
- BRI1: involved in, IMP PMID:11006334

detoxification (biological process, GO:0098754)
- UGT79 (UDP-glycosyltransferase 79): involved in, IDA PMID:26197338; involved in, IDA PMID:27715009

detoxification of aluminum ion (biological process, GO:0140982)
- CDT4: involved in, IDA PMID:23888867
- ABCB25: involved in, IMP PMID:22035218
- CDT3: involved in, IDA PMID:23888867; involved in, IMP PMID:23888867

detoxification of cadmium ion (biological process, GO:0071585)
- CDT4: involved in, ISS
- CDT2: involved in, ISS
- CDT1: involved in, IDA PMID:19017626
- CDT5: involved in, ISS
- CDT3: NOT involved in, IMP PMID:23888867

detoxification of copper ion (biological process, GO:0010273)
- CDT4: involved in, ISS
- CDT2: involved in, ISS
- CDT1: involved in, IDA PMID:19017626
- CDT5: involved in, ISS
- CDT3: involved in, ISS

developmental growth (biological process, GO:0048589)
- LOC_Os01g48960: involved in, IMP PMID:20213442

developmental vegetative growth (biological process, GO:0080186)
- AOC: involved in, IMP PMID:15570396; involved in, IMP PMID:14605232

diterpene phytoalexin biosynthetic process (biological process, GO:0051502)
- CYP76M6 (Oryzalexin E synthase): involved in, IDA PMID:22215681
- CYP701A8 (Ent-sandaracopimaradiene 3-hydroxylase): involved in, IDA PMID:22247270
- CYP76M5 (Cytochrome P450 76M5): involved in, IDA PMID:22215681
- CYP76M7 (Ent-cassadiene C11-alpha-hydroxylase 1): involved in, IDA PMID:22215681
- CYP76M8 (Oryzalexin D synthase): involved in, IDA PMID:22215681

diterpenoid biosynthetic process (biological process, GO:0016102)
- CYP71Z6 (Ent-isokaurene C2/C3-hydroxylase): involved in, IDA PMID:21985968
- CYP71Z7 (Ent-cassadiene hydroxylase): involved in, IDA PMID:21985968
- KSL2 (Ent-beyerene synthase KSL2, chloroplastic): involved in, IDA PMID:25824047
- CYP76M7: involved in, IDA PMID:21985968
- CYP76M8: involved in, IDA PMID:21985968

diterpenoid metabolic process (biological process, GO:0016101)
- CYP99A3: involved in, IDA PMID:21175892

double-strand break repair (biological process, GO:0006302)
- SPO11-4 (Meiotic recombination protein SPO11-4): involved in, IMP PMID:21637817

double-strand break repair via classical nonhomologous end joining (biological process, GO:0097680)
- LIG4 (Putative DNA ligase 4): involved in, ISS

double-strand break repair via homologous recombination (biological process, GO:0000724)
- NBS1: involved in, ISS
- SPO11-1 (Meiotic recombination protein SPO11-1): involved in, IMP PMID:20625906

embryo development ending in seed dormancy (biological process, GO:0009793)
- FIE1 (Polycomb group protein FIE1): involved in, IMP PMID:27133784
- MET1B (DNA (cytosine-5)-methyltransferase 1B): involved in, IMP PMID:24535433; involved in, IMP PMID:25002488
- ADL1 (Calpain-type cysteine protease ADL1): involved in, ISS
- LFR (Armadillo repeat-containing protein LFR): involved in, IMP PMID:32808364
- GCD1 (Protein GAMETE CELL DEFECTIVE 1, mitochondrial): involved in, IMP PMID:28585692

embryo sac development (biological process, GO:0009553)
- MADS6 (MADS-box transcription factor 6): involved in, IMP PMID:19820190; involved in, IMP PMID:9820190

endomembrane system organization (biological process, GO:0010256)
- RAB5A (Ras-related protein Rab5A): involved in, IMP PMID:21105928; involved in, IMP PMID:21825104

endosperm cellularization (biological process, GO:0010342)
- GCD1: involved in, IMP PMID:28585692

endosperm development (biological process, GO:0009960)
- SS1: involved in, IMP PMID:21417378
- FIE2 (Polycomb group protein FIE1): involved in, IMP PMID:23505380
- PDIL1-1 (Protein disulfide isomerase-like 1-1): involved in, IMP PMID:22970232
- FIE1: involved in, IMP PMID:27133784
- SSIIIA: involved in, IMP PMID:17586688; involved in, IMP PMID:21417378
- GCD1: involved in, IMP PMID:28585692

ent-kaurene biosynthetic process (biological process, GO:0033332)
- KSL2: involved in, IDA PMID:25824047

epigenetic regulation of gene expression (biological process, GO:0040029)
- ROS1A (Protein ROS1A): involved in, IDA PMID:30275307

ethylene biosynthetic process (biological process, GO:0009693)
- ACS1: involved in, IDA PMID:17012402
- ACS2: involved in, IMP PMID:23031077

fatty acid beta-oxidation (biological process, GO:0006635)
- MFP (Peroxisomal fatty acid beta-oxidation multifunctional protein): involved in, IDA PMID:11706039

female meiotic nuclear division (biological process, GO:0007143)
- MEL1 (Protein argonaute MEL1): involved in, IMP PMID:17675402

flavone biosynthetic process (biological process, GO:0051553)
- CYP93G1 (Cytochrome P450 93G1): involved in, IDA PMID:24843076

flavonoid biosynthetic process (biological process, GO:0009813)
- LOC_Os07g17010 (Bisdemethoxycurcumin synthase): involved in, IDA PMID:21041675

flavonol biosynthetic process (biological process, GO:0051555)
- COMT (Flavone 3'-O-methyltransferase 1): involved in, IDA PMID:16412485

floral meristem determinacy (biological process, GO:0010582)
- MADS1 (MADS-box transcription factor 1): involved in, NAS PMID:19820190; involved in, TAS PMID:19820190
- MOF1 (Myb family transcription factor MOF1): involved in, IMP PMID:32680975
- MADS58: involved in, TAS PMID:19820190
- EG1 (Phospholipase A1 EG1, chloroplastic/mitochondrial): involved in, IMP PMID:18980657; involved in, IMP PMID:24647160
- MADS6: involved in, IMP PMID:19820190
- TIFY3 (Protein TIFY 3): involved in, IMP PMID:24647160
- FZP (Ethylene-responsive transcription factor FZP): involved in, IMP PMID:12835399

floral organ development (biological process, GO:0048437)
- GATA15 (GATA transcription factor 15): involved in, IMP PMID:19337211
- SL1 (Zinc finger protein STAMENLESS 1): involved in, IMP PMID:19207212
- MADS6: involved in, IDA PMID:19820190; involved in, IMP PMID:19820190
- Os04g0580700 (Os04g0580700 protein): NOT involved in, IDA PMID:19820190

floral organ formation (biological process, GO:0048449)
- EG1: involved in, IDA PMID:24647160; involved in, IMP PMID:18980657
- G1 (Protein G1): involved in, IMP PMID:19901325
- MADS6: involved in, IGI with UniProtKB:Q6EU39 PMID:19820190
- TIFY3: involved in, IMP PMID:24647160

floral organ morphogenesis (biological process, GO:0048444)
- Os04g0580700: NOT involved in, IMP PMID:19820190

floral organ structural organization (biological process, GO:0048450)
- DEP1: involved in, IMP PMID:19305410; involved in, IMP PMID:32111163
- IPI1 (E3 ubiquitin-protein ligase IPI1): involved in, IMP PMID:28298520
- SHI1 (Protein SHORT INTERNODES 1): involved in, IMP PMID:30914468

floral whorl morphogenesis (biological process, GO:0048457)
- MADS6: involved in, IMP PMID:19820190

floral whorl structural organization (biological process, GO:0048459)
- MADS6: involved in, IMP PMID:19820190

flower development (biological process, GO:0009908)
- MADS22: involved in, IMP PMID:15682279
- AOC: involved in, IMP PMID:23347338
- FIE1: involved in, IMP PMID:23150632
- PID (Protein kinase PINOID): involved in, IMP PMID:17303594
- EMF2B (Polycomb group protein EMF2B): involved in, IMP PMID:19825651

flower morphogenesis (biological process, GO:0048439)
- JMJ706 (Lysine-specific demethylase JMJ706): involved in, IMP PMID:18765808
- CR4 (Serine/threonine-protein kinase-like protein CR4): involved in, IMP PMID:22332708

galactomannan catabolic process (biological process, GO:0051682)
- LOC_Os10g35110 (Alpha-galactosidase): involved in, IDA PMID:12423882

galactose transmembrane transport (biological process, GO:0015757)
- SWEET5: involved in, IDA PMID:24709840

gametophyte development (biological process, GO:0048229)
- GCD1: involved in, IMP PMID:28585692

genomic imprinting (biological process, GO:0071514)
- MET1B: involved in, IMP PMID:24535433; involved in, IMP PMID:25002488

gibberellic acid homeostasis (biological process, GO:0010336)
- GA2OX6 (Gibberellin 2-beta-dioxygenase 6): involved in, IMP PMID:18952778
- GA2OX5 (Gibberellin 2-beta-dioxygenase 5): involved in, IMP PMID:18952778; involved in, IMP PMID:24475234

gibberellic acid mediated signaling pathway (biological process, GO:0009740)
- SLRL1 (Protein SLENDER RICE1-LIKE 1): involved in, IMP PMID:16262715
- GID2: involved in, IMP PMID:12649483
- SLRL2 (Protein SLENDER RICE1-LIKE 2): involved in, IMP PMID:17521606

gibberellin biosynthetic process (biological process, GO:0009686)
- CYP701A6 (Ent-kaurene oxidase 2): involved in, IDA PMID:22487175; involved in, IMP PMID:15316288
- GA20OX2 (Gibberellin 20 oxidase 2): involved in, IDA PMID:12077303; involved in, IDA PMID:11961544; involved in, IDA PMID:30002253
- GA3OX1 (Gibberellin 3-beta-dioxygenase 1): involved in, IDA PMID:11438692
- KAO (Ent-kaurenoic acid oxidase): involved in, IDA PMID:15075394
- GA20OX3 (Gibberellin 20 oxidase 3): involved in, IDA PMID:22992000
- KSL2: involved in, IMP PMID:23944972
- GA3OX2 (Gibberellin 3-beta-dioxygenase 2): involved in, IDA PMID:11438692

gibberellin catabolic process (biological process, GO:0045487)
- GA2OX6: involved in, IMP PMID:18952778
- CYP714D1 (Cytochrome P450 714D1): involved in, IDA PMID:16399803
- GA2OX5: involved in, IMP PMID:18952778

gibberellin mediated signaling pathway (biological process, GO:0010476)
- GPA1: involved in, IMP PMID:11027362
- HD16 (Casein kinase 1-like protein HD16): involved in, IMP PMID:20400938

gibberellin metabolic process (biological process, GO:0009685)
- CPS1 (Ent-copalyl diphosphate synthase 1, chloroplastic): involved in, IC PMID:15075394
- GA2OX3 (Gibberellin 2-beta-dioxygenase 3): involved in, IMP PMID:12736788; involved in, IMP PMID:18952778; involved in, IC PMID:15075394
- CPS2 (Ent-copalyl diphosphate synthase 2, chloroplastic): involved in, IC PMID:15075394
- GA3OX1: involved in, IC PMID:15075394
- KAO: involved in, IC PMID:15075394
- GA20OX3: involved in, IC PMID:15075394
- Os05g0421900 (Fe2OG dioxygenase domain-containing protein): involved in, IC PMID:15075394
- GA2OX1 (Gibberellin 2-beta-dioxygenase 1): involved in, IMP PMID:11244129; involved in, IC PMID:15075394
- GA20OX1 (Gibberellin 20 oxidase 1): involved in, IC PMID:15075394
- GA3OX2: involved in, IC PMID:15075394

gluconeogenesis (biological process, GO:0006094)
- FBA1 (Fructose-bisphosphate aldolase 1, cytoplasmic): involved in, ISS PMID:21782461
- FBA2 (Fructose-bisphosphate aldolase 2, cytoplasmic): involved in, ISS PMID:21782461
- LOC_Os06g14510 (Glucose-6-phosphate isomerase, cytosolic B): involved in, IEP PMID:8722567; involved in, ISS PMID:8722567
- ALDP (Fructose-bisphosphate aldolase, chloroplastic): involved in, ISS PMID:21782461
- LOC_Os03g56460 (Glucose-6-phosphate isomerase, cytosolic A): involved in, IEP PMID:8722567; involved in, IDA PMID:8722567
- FBA3 (Fructose-bisphosphate aldolase 3, cytoplasmic): involved in, ISS PMID:21782461

glutamate metabolic process (biological process, GO:0006536)
- LOC_Os01g55540: involved in, ISS

glycolytic process (biological process, GO:0006096)
- FBA1: involved in, ISS PMID:21782461; involved in, ISS PMID:2374721
- FBA2: involved in, ISS PMID:21782461
- LOC_Os06g14510: involved in, IEP PMID:8722567; involved in, ISS PMID:8722567
- ALDP: involved in, ISS PMID:21782461
- LOC_Os03g56460: involved in, IEP PMID:8722567; involved in, IDA PMID:8722567
- LOC_Os11g05110 (Pyruvate kinase 1, cytosolic): involved in, IDA PMID:21805151
- FBA3: involved in, ISS PMID:21782461

glycoside metabolic process (biological process, GO:0016137)
- BGLU16: involved in, IDA PMID:25219312
- BGLU18: involved in, IDA PMID:25219312

glycosphingolipid biosynthetic process (biological process, GO:0006688)
- GINT1 (Glucosamine inositolphosphorylceramide transferase 1): involved in, IMP PMID:29760197

glyoxylate cycle (biological process, GO:0006097)
- ICL (Isocitrate lyase): involved in, NAS PMID:15944756

gravitropism (biological process, GO:0009630)
- VLN2: involved in, IMP PMID:26486445
- BG1: involved in, IMP PMID:26283354

heat acclimation (biological process, GO:0010286)
- ER1 (LRR receptor-like serine/threonine-protein kinase ER1): involved in, IMP PMID:26280413
- CEST: involved in, IMP PMID:20876334

heme oxidation (biological process, GO:0006788)
- HO1 (Heme oxygenase 1, chloroplastic): involved in, ISS PMID:10849355

heterochromatin formation (biological process, GO:0031507)
- FIE2: involved in, IMP PMID:24020752; involved in, IMP PMID:23505380
- FIE1: involved in, IMP PMID:23150632; involved in, IMP PMID:27133784
- EMF2B: involved in, IDA PMID:23505380
- EZ1 (Histone-lysine N-methyltransferase EZ1): involved in, IMP PMID:25400654
- CLF (Histone-lysine N-methyltransferase CLF): involved in, IMP PMID:25400654

homologous chromosome pairing at meiosis (biological process, GO:0007129)
- PAIR2 (Meiosis-specific protein PAIR2): involved in, IDA PMID:14758540; involved in, IDA PMID:16410547
- SDS (Cyclin-SDS-like): involved in, IMP PMID:19417775
- PAIR3 (Meiosis-specific protein PAIR3): involved in, IMP PMID:19392701; involved in, IMP PMID:21119003
- ZEP1 (Synaptonemal complex protein ZEP1): involved in, IMP PMID:20154151
- HEI10 (E3 ubiquitin-protein ligase CCNB1IP1 homolog): involved in, IDA PMID:22792078
- ZIP4 (TPR repeat-containing protein ZIP4): involved in, IMP PMID:22393242

homologous chromosome segregation (biological process, GO:0045143)
- SDS: involved in, IMP PMID:19417775
- MSH5: involved in, IMP PMID:23220939

hormone biosynthetic process (biological process, GO:0042446)
- NSP1 (Protein NODULATION SIGNALING PATHWAY 1): involved in, IMP PMID:22039214

hydrogen peroxide biosynthetic process (biological process, GO:0050665)
- CATC: involved in, IMP PMID:22106097

hydrogen peroxide catabolic process (biological process, GO:0042744)
- TRXM (Thioredoxin M5, chloroplastic): involved in, IMP PMID:18723667
- LOC_Os07g46410 (Thioredoxin reductase NTRC): involved in, IDA PMID:16891402
- BAS1 (2-Cys peroxiredoxin BAS1, chloroplastic): involved in, IDA PMID:16891402

hyperosmotic salinity response (biological process, GO:0042538)
- CEST: involved in, IMP PMID:20876334

import into cell (biological process, GO:0098657)
- ABCG43: involved in, IMP PMID:35640876

indeterminate inflorescence morphogenesis (biological process, GO:0048283)
- MADS13 (MADS-box transcription factor 13): involved in, IMP PMID:17877710

induced systemic resistance, jasmonic acid mediated signaling pathway (biological process, GO:0009864)
- AOC: involved in, IMP PMID:18945932

inflorescence development (biological process, GO:0010229)
- TPR2 (Protein TOPLESS-RELATED PROTEIN 2): involved in, IMP PMID:26631749
- HD3A (Protein HEADING DATE 3A): involved in, IMP PMID:17446351; involved in, IMP PMID:12407188; involved in, IMP PMID:12582636
- RL9: involved in, IMP PMID:18594992
- RFT1 (Protein RICE FLOWERING LOCUS T 1): involved in, IMP PMID:19762423
- Os02g0531600 (Os02g0531600 protein): involved in, IMP PMID:12148532
- HD6 (Inactive casein kinase II subunit alpha-2): involved in, IMP PMID:11416158
- HO1: involved in, IMP PMID:10849355
- CKX2 (Cytokinin dehydrogenase 2): involved in, IMP PMID:15976269; involved in, IC PMID:15976269

innate immune response (biological process, GO:0045087)
- BSK1-2: involved in, IMP PMID:28680425

innate immune response-activating signaling pathway (biological process, GO:0002758)
- PIK-1: involved in, IMP PMID:21118257
- GPA1: involved in, IMP PMID:12237405
- RLCK185 (Receptor-like cytoplasmic kinase 185): involved in, EXP PMID:23498959
- CERK1 (Chitin elicitor receptor kinase 1): involved in, EXP PMID:23498959
- PIK-2: involved in, IMP PMID:21118257
- RGA5: involved in, IDA PMID:23548743
- RGA4: involved in, IDA PMID:23548743

inorganic cation import across plasma membrane (biological process, GO:0098659)
- TTA (Protein TITANIA): acts upstream of positive effect, IMP PMID:30194869

integument development (biological process, GO:0080060)
- MADS6: involved in, IMP PMID:19820190

internode patterning (biological process, GO:0080006)
- PIL13 (Transcription factor PHYTOCHROME INTERACTING FACTOR-LIKE 13): involved in, IMP PMID:22984180
- NAL1 (Protein NARROW LEAF 1): involved in, IMP PMID:18562767

intracellular auxin homeostasis (biological process, GO:0140964)
- GH3.8: involved in, IDA PMID:18192436
- IAMT1 (Indole-3-acetate O-methyltransferase 1): involved in, IC PMID:18162595

intracellular iron ion homeostasis (biological process, GO:0006879)
- VIT2 (Vacuolar iron transporter 2): involved in, IDA PMID:22731699
- VIT1 (Vacuolar iron transporter 1): involved in, IDA PMID:22731699

intracellular nitric oxide homeostasis (biological process, GO:0033484)
- CATC: involved in, IMP PMID:22106097

intracellular potassium ion homeostasis (biological process, GO:0030007)
- TPKB (Two pore potassium channel b): involved in, IC PMID:21224427
- TPKA (Two pore potassium channel a): involved in, IC PMID:21224427

intracellular protein transport (biological process, GO:0006886)
- VPS9A (Vacuolar protein sorting-associated protein 9A): involved in, IMP PMID:23723154
- RAB5A: involved in, IMP PMID:21105928; involved in, IMP PMID:21825104
- GPA3 (Protein GLUTELIN PRECURSOR ACCUMULATION 3): involved in, IMP PMID:24488962

iron ion transmembrane transport (biological process, GO:0034755)
- NRAMP1 (Metal transporter Nramp1): involved in, IDA PMID:10769179

iron ion transport (biological process, GO:0006826)
- IRT2 (Fe(2+) transport protein 2): involved in, IGI PMID:16412081
- IRT1: involved in, IGI PMID:16412081; involved in, IMP PMID:19183299

jasmonic acid and ethylene-dependent systemic resistance, ethylene mediated signaling pathway (biological process, GO:0009871)
- EIL1A: involved in, IMP PMID:27701783

jasmonic acid biosynthetic process (biological process, GO:0009695)
- AOC: involved in, IMP PMID:23347338; involved in, IMP PMID:14605232; involved in, IMP PMID:18786507
- OPR7 (12-oxophytodienoate reductase 7): involved in, IDA PMID:17938955
- OPR1: involved in, IEP PMID:14559225

jasmonic acid mediated signaling pathway (biological process, GO:0009867)
- BHLH6 (Transcription factor BHLH6): involved in, IDA PMID:22456953; involved in, IDA PMID:15541369
- LOC_Os01g09620 (Zinc finger CCCH domain-containing protein 2): involved in, IMP PMID:16778011

kinetochore assembly (biological process, GO:0051382)
- CENH3 (Histone H3-like centromeric protein CENH3): involved in, IDA PMID:16877494

lagging strand elongation (biological process, GO:0006273)
- LOC_Os01g64820: involved in, IEP PMID:9491803; involved in, IDA PMID:9491803

lateral root development (biological process, GO:0048527)
- ORC3 (Origin of replication complex subunit 3): involved in, IMP PMID:23346890

lateral root formation (biological process, GO:0010311)
- Os01g0797600 (AP2/ERF domain-containing protein): involved in, IMP PMID:26307379
- CINV1 (Cytosolic invertase 1): involved in, IMP PMID:18317796
- CRL1: involved in, IMP PMID:15829602
- WOX11: involved in, IMP PMID:26307379

leaf development (biological process, GO:0048366)
- CYP90B2: involved in, IMP PMID:16369540
- GRF4: involved in, IMP PMID:24532604
- GIF1 (GRF-interacting factor 1): involved in, IMP PMID:29051769
- PHN1 (Protein argonaute PNH1): involved in, IMP PMID:12000455
- DL: involved in, IEP PMID:14729915; involved in, IMP PMID:14729915

leaf senescence (biological process, GO:0010150)
- SAG39 (Senescence-specific cysteine protease SAG39): involved in, IEP PMID:20439547
- LOC_Os01g09620: involved in, IMP PMID:16778011

leaf vascular tissue pattern formation (biological process, GO:0010305)
- NAL1: involved in, IMP PMID:18562767

lignin biosynthetic process (biological process, GO:0009809)
- CAD7 (Cinnamyl alcohol dehydrogenase 7): involved in, IMP PMID:19116760
- CCR1 (Cinnamoyl-CoA reductase 1): involved in, IDA PMID:16380417
- SNL6: involved in, IMP PMID:20862311
- CAD2 (Cinnamyl alcohol dehydrogenase 2): involved in, IDA PMID:16443696; involved in, IDA PMID:15452707; involved in, IMP PMID:16443696
- 4CL4 (4-coumarate--CoA ligase 4): involved in, IMP PMID:32989851
- COMT: involved in, IDA

lipid hydroxylation (biological process, GO:0002933)
- CYP703A3: involved in, IDA PMID:24798002

long-day photoperiodism (biological process, GO:0048571)
- HD1 (Zinc finger protein HD1): involved in, IEP PMID:11148291

long-day photoperiodism, flowering (biological process, GO:0048574)
- EHD2 (Protein EARLY HEADING DATE 2): involved in, IMP PMID:18790997; involved in, IMP PMID:18725639; involved in, IMP PMID:18774969

luteolin biosynthetic process (biological process, GO:0033511)
- CYP93G1: involved in, IDA PMID:24843076

mRNA cis splicing, via spliceosome (biological process, GO:0045292)
- OTP51: involved in, IMP PMID:22353560

mRNA splicing, via spliceosome (biological process, GO:0000398)
- RSZ23 (Serine/arginine-rich splicing factor RSZ23): involved in, IDA PMID:16339852

mRNA transcription (biological process, GO:0009299)
- G1L3 (Protein G1-like3): involved in, ISS
- G1L1 (Protein G1-like1): involved in, ISS
- G1L4 (Protein G1-like4): involved in, ISS
- G1L8 (Protein G1-like8): involved in, ISS
- G1: involved in, IDA PMID:19901325
- G1L5 (Protein G1-like5): involved in, ISS
- G1L9 (Protein G1-like9): involved in, ISS
- G1L7 (Protein G1-like7): involved in, ISS
- G1L2 (Protein G1-like2): involved in, ISS
- G1L6 (Protein G1-like6): involved in, ISS

mRNA transport (biological process, GO:0051028)
- RBP-P (RNA-binding protein P): involved in, IDA PMID:32471860
- RAB5A: involved in, IDA PMID:32471860
- RBP-L (RNA-binding protein L): involved in, IDA PMID:32471860
- NSF (Vesicle-fusing ATPase): involved in, IDA PMID:32471860

magnesium ion transport (biological process, GO:0015693)
- OsMGT1 (Magnesium transporter): involved in, IMP PMID:22732245

maintenance of meristem identity (biological process, GO:0010074)
- FL (Probable transcription factor FL): involved in, IMP PMID:21910771
- APO1: involved in, IMP PMID:21119645; involved in, IMP PMID:19386809; involved in, IMP PMID:15950602

maintenance of seed dormancy (biological process, GO:0010231)
- FIE2: involved in, IMP PMID:23505380

maintenance of shoot apical meristem identity (biological process, GO:0010492)
- AGO7 (Protein argonaute 7): involved in, IMP PMID:17804793
- DCL4 (Endoribonuclease Dicer homolog 4): involved in, IMP PMID:17804793
- SHL2 (Probable RNA-dependent RNA polymerase SHL2): involved in, IMP PMID:17804793

male meiotic nuclear division (biological process, GO:0007140)
- RPA1A: involved in, IMP PMID:19812186
- MEL1: involved in, IMP PMID:17675402

maltose transport (biological process, GO:0015768)
- SUT1 (Sucrose transport protein SUT1): involved in, IDA PMID:19965875
- SUT5 (Sucrose transport protein SUT5): involved in, IDA PMID:19965875

megagametogenesis (biological process, GO:0009561)
- MEL1: involved in, IMP PMID:17675402

megasporogenesis (biological process, GO:0009554)
- PAIR2: involved in, IDA PMID:14758540; involved in, IDA PMID:16410547
- MSP1: involved in, IMP PMID:12897248
- PAIR1 (Protein PAIR1): involved in, IDA PMID:15031413; involved in, IMP PMID:15031413

meiotic DNA double-strand break formation (biological process, GO:0042138)
- CRC1 (Pachytene checkpoint protein 2 homolog): involved in, IMP PMID:23943860

meiotic cell cycle (biological process, GO:0051321)
- AM1 (Protein AMEIOTIC 1 homolog): involved in, IMP PMID:21221128

meiotic sister chromatid segregation (biological process, GO:0045144)
- SGO1 (Shugoshin-1): involved in, IMP PMID:21615569

melatonin biosynthetic process (biological process, GO:0030187)
- ASMT3 (Acetylserotonin O-methyltransferase 3): involved in, IDA PMID:24033370
- SNAT1 (Serotonin N-acetyltransferase 1, chloroplastic): involved in, IDA PMID:27121038; involved in, IDA PMID:24134674; involved in, IDA PMID:22998587
- ASMT2 (Acetylserotonin O-methyltransferase 2): involved in, IDA PMID:24033370
- COMT: involved in, IMP PMID:26276868
- ASMT1 (Acetylserotonin O-methyltransferase 1): involved in, IDA PMID:24134674
- SNAT2 (Serotonin N-acetyltransferase 2, chloroplastic): involved in, IDA PMID:27121038

melatonin metabolic process (biological process, GO:0030186)
- HDAC10 (Histone deacetylase 10, chloroplastic): involved in, IDA PMID:29247559

meristem determinacy (biological process, GO:0010022)
- MADS1: involved in, IGI with UniProtKB:Q6EU39 PMID:19820190
- MADS6: involved in, IMP PMID:19820190
- DL: involved in, IMP PMID:14729915; involved in, IMP PMID:12506001

meristem initiation (biological process, GO:0010014)
- MOC1 (Protein MONOCULM 1): involved in, IMP PMID:12687001

metal ion transport (biological process, GO:0030001)
- CDT1: NOT involved in, IDA PMID:23888867
- CDT3: NOT involved in, IDA PMID:23888867

methylation (biological process, GO:0032259)
- ROMT-15 (Tricin synthase 1): involved in, IDA PMID:17943312
- ROMT-17 (Tricin synthase 2): involved in, IDA PMID:17943312

methylglyoxal catabolic process (biological process, GO:0051596)
- GLYI-11 (Lactoylglutathione lyase): involved in, IMP PMID:24661284

miRNA processing (biological process, GO:0035196)
- DCL1 (Endoribonuclease Dicer homolog 1): involved in, IMP PMID:16126864

microgametogenesis (biological process, GO:0055046)
- MEL1: involved in, IMP PMID:17675402

microsporogenesis (biological process, GO:0009556)
- PAIR2: involved in, IDA PMID:14758540; involved in, IDA PMID:16410547
- MSP1: involved in, IMP PMID:12897248
- PAIR1: involved in, IDA PMID:15031413; involved in, IMP PMID:15031413
- TDL1A: involved in, IMP PMID:18248596

microtubule bundle formation (biological process, GO:0001578)
- BRI1: involved in, IMP PMID:11006334
- CYP85A1: involved in, IMP PMID:12445121

microtubule-based movement (biological process, GO:0007018)
- KIN7F (Kinesin-like protein KIN-7F): involved in, IDA PMID:21278385
- KIN14Q (Kinesin-like protein KIN-14Q): involved in, IDA PMID:27250543
- KIN7D (Kinesin-like protein KIN-7D, chloroplastic): involved in, IDA PMID:16672264; involved in, IDA PMID:16751590

minus-end directed microtubule sliding (biological process, GO:0031534)
- KIN14Q: involved in, IDA PMID:27250543

mitochondrial mRNA modification (biological process, GO:0080156)
- OGR1 (Pentatricopeptide repeat-containing protein OGR1, mitochondrial): involved in, IMP PMID:19453459

mitotic DNA replication (biological process, GO:1902969)
- LOC_Os02g56130: involved in, ISS

mitotic cell cycle phase transition (biological process, GO:0044772)
- FSM (Chromatin assembly factor 1 subunit FSM): involved in, TAS PMID:18538315

mitotic recombination (biological process, GO:0006312)
- NBS1: involved in, ISS

monoterpene biosynthetic process (biological process, GO:0043693)
- LIS: involved in, IDA PMID:23889289

morphogenesis of a branching structure (biological process, GO:0001763)
- TAC1 (Protein TILLER ANGLE CONTROL 1): involved in, IMP PMID:17908158

multicellular organism growth (biological process, GO:0035264)
- BLE3 (CASP-like protein BLE3): involved in, IMP PMID:16808934

multicellular organismal-level water homeostasis (biological process, GO:0050891)
- ZEP: involved in, IMP PMID:11244106

myo-inositol hexakisphosphate biosynthetic process (biological process, GO:0010264)
- LPA1 (P-loop NTPase domain-containing protein LPA1): involved in, IMP PMID:18566795
- MIK (Inositol 3-kinase): involved in, IMP PMID:18726583

negative gravitropism (biological process, GO:0009959)
- ESV1 (Protein EARLY STARVATION 1, chloroplastic): acts upstream of or within positive effect, IMP PMID:34367195
